Organism: Homo sapiens
Source: Enrichr library GWAS Catalog 2025
Set type: genes mapped to variants associated with a trait
Resource: https://www.ebi.ac.uk/gwas

Genes (11):
- GPR26 (G protein-coupled receptor 26)
- ZNF521 (zinc finger protein 521)
- TGFB2 (transforming growth factor beta 2)
- NT5DC1 (5'-nucleotidase domain containing 1)
- UPK1B (uroplakin 1B)
- SS18 (SS18 subunit of BAF chromatin remodeling complex)
- SGCZ (sarcoglycan zeta)
- B4GALT4 (beta-1,4-galactosyltransferase 4)
- TSPYL4 (TSPY like 4)
- TEX55 (testis expressed 55)
- COL10A1 (collagen type X alpha 1 chain)

Set: GEMCITABINE-INDUCED EARLY HIGH-GRADE NEUTROPENIA IN PANCREATIC CANCER
